# HIVEP2 (HIVEP zinc finger 2)

Organism: Homo sapiens
Source: ChEA3 tissue library, cervix
Content: genes co-expressed with the factor in samples of this tissue

Co-expressed genes (300):
NRIP1 SMURF2 PHACTR2 PRSS8 ZDHHC4P1 GRHL2 ANXA8L1 RNASE7 EPB41L5 PAX8 ZNF736 PRKCH RIPK4 DGKA MNAT1 MX1 IFNAR2 ARAP2 OGFRL1 CREB1 N4BP1 EHF CDC42EP3 SAMD9 RNF19B
MGAM WDR89 MAX SACK1B SH3BP1 RLF ARK2N ABL2 MAST4 IL24 CARD11 RNF2 PER3 RAPGEF5 SCEL MOB1A ENTPD3 CH17-472G23.4 FRMD4A MICAL2 CTD-3105H18.16 KIAA1549L MOSMO FAM111A RP11-402P6.13
ABTB3 FGF11 EHHADH KLF7 BIRC2 NGFR KIAA1217 CXorf49 CXorf49B USP12 RELL1 AF131215.1 TMEM265 PRIMA1 PTPN1 ZNF699 EIF2AK2 NLRP3P1 CYLD RAB27B FSIP1 SGMS2 MAL2 MORC3 TNFAIP3
RP11-62G11.1 RCAN3 ZNF415 ANO1 CTNNBIP1 CSNK1A1 WFDC2 LRATD2 NIPAL4 RP11-255H23.2 UGT1A6 PELI1 OVCH2 IVL ZNF91 PRDM2 CYP4F11 SPINT1 ZNF649 OAS2 IKZF2 BMS1P10 RFTN1 SMURF1 ABI1
IDS OVOL1 OR2A7 ITGAL SLC6A17 CDH1 ZNF702P CTTNBP2NL FEM1C AKR1E2 NIN RAB18 MARK1 SERPINE1 PARP9 IFIH1 C3orf38 DLL1 SMOC2 GPR15LG PTPN20 PLEKHF2 TTC6 HERC5 RAPGEF3
CCND2 SYNJ2BP-COX16 PFKFB3 ZNF525 TFCP2L1 CRYBG3 RASAL2 HDX IRF6 IL1A ARHGEF5 ABLIM3 ROCK1 GJB5 ZNF625 DTX3L KIAA0040 ATP11B ETS1 ZNF93 MALL ULBP2 CTAGE8 ATP8B1 UCHL3
DDX6 VWA2 PLD5 IRF9 ZNF718 TRBV7-2 NMNAT2 PCDHA12 NHSL1 GJB6 CD274 KRT16P6 NSUN3 THSD1 SYT16 NCK2 MAML2 RAMP2 LGALS8 WSCD2 FOXD1 ASB2 ELK3 CXCL3 FRMD6
B3GNT2 ANKRD40 LAT PEAR1 RAET1L CUL5 EHBP1 TRPV6 LINC00431 NOS3 RAB19 ANKRD6 LY75-CD302 APOBEC3F DDX60L TUBBP5 FAM110C MBOAT1 ZNF256 INHBA INAVA GNB4 PRKAG2 PDCD1LG2 GJA9
TF STN1 YAP1 FLG HIF1A RPL7L1P1 EFNB1 CYP4B1 ROBO4 DPY19L4 RP11-15H20.8 RNF185 EPN3 MSANTD3 IL36RN MYADM BMAL2 FAM110A SP100 IGKV1-33 GAS6 F11R ZNF845 IGKV1-5 NBPF26
GJB4 LCE3E DPY19L2P1 RAC2 IGKV1-16 CALM1 LEMD1 MINDY2 COCH OR5E1P ACBD3 PLVAP WNT9A INTS12 AFAP1L2 DDX60 SDK1 HOXB3 POLK RUNX2 HLF FOXA2 TMCC3 IGKV1-27 MT1M
HOXA3 SLC2A9 VWF CRYBG1 PRELID2 NRIP3 CDCP1 LRRC8B GASK1A ANXA8 CLCA3P RP11-231C18.3 FAT2 RRN3P2 PPP4R2 SPATA20P1 TJP2 CAV2 PAQR7 PRSS3 ECSCR SPOPL ZHX2 IFFO2 MBNL1
ZNF700 RP5-1063M23.3 PCGF3 GALNT18 TCAF2P1 MICALL1 ZNF22 MACC1 TP63 CPEB2 ZNRF2 IGKC RIN3 NEURL1B IGLL5 STRN SPECC1L-ADORA2A CD24 IGHG3 RNF144B RP11-794P6.2 BTBD10 RPL23AP7 ETNK2 EHD4
